# Dlx5 (distal-less homeobox 5) (part 1 of 2)

Organism: Mus musculus
Source: TFLink, small- and large-scale evidence

Targets (4175):
Mast4, Rev1, Ctdnep1, Rps19, Fam20b, Stimate, Aamp, Bcl2l1, Ech1, Rprd2, Ankrd37, Rbl2, Ddx56, Fbxo33, Nsmce1, Tial1, Megf8, Rpl36a, Mgme1, Scml4, Il23r, Tmem201, Pank1, Armc7, Frg2f1,
Cggbp1, Smim11, Med28, Pprc1, Ccnk, Eif3m, Sema5b, Pbld2, Idnk, Lias, Yaf2, Anxa1, Tcerg1, Epdr1, Cnot1, Rgs16, Cdk2ap1, Tprkb, Ppp1r9a, Akt2, Uvrag, Emc3, Cdk8, Sh3bgr, Eml4,
Gkap1, Ube2j2, Chchd2, Rnasel, Drosha, Necap2, Lrp10, Cfap46, Anapc5, Selenom, Get1, Mus81, Ubiad1, Kxd1, Trmt1, Rims3, Slc22a15, Sec61b, Dact1, Nme1, Tmed1, Cep76, Cenpe, Hdgfl3, Zfp593,
Gm9955, Lrrc3c, Ostf1, Aox4, Dennd5b, Pcdhb19, Phip, Fbxw9, Sel1l, Mien1, Slc16a14, A630001G21Rik, Lrrc41, Ran, Baiap2, Gm9936, Fdx2, Spry1, Dxo, Trmu, Naa38, Zbtb17, Atxn7l1, Kmt2a, Pold3,
Zfp239, Akap13, Lrp12, Cd276, Or51r1, Ifih1, Rassf7, Fbp2, Wdr25, Rabl2, Fhl4, Tuba1b, Ing5, Apobec1, Per2, Zfp960, F830016B08Rik, Capn5, Me3, Alg2, Mta2, 4933427D14Rik, Ankrd13c, Chmp1b2, Ube2k,
Camk2n2, Abhd17c, Ctcf, Snx14, Mrgbp, Get4, Mbtps2, Bst1, Limk1, Ldlr, Polr3a, H2ac4, Pcnx4, Pcmt1, Ctnnd1, Entpd7, Naa10, Ube3c, Eftud2, Nnmt, Zkscan8, Zswim2, Bbs10, Ube2d3, Usp21,
Flvcr2, Armh3, Prss46, Smurf2, Fkbp3, L3mbtl2, Hnrnpk, Dync1li2, Mecr, Gstm2, Vps72, Ralgapa2, Usp16, Zfp422, Alpl, Lpin3, Cd200r4, Slc39a1, Agrn, Vps29, Dph5, Crat, Csnk1d, Bloc1s1, Setd3,
Cdca8, Nipal3, Hspg2, Ttc4, H3-3a, Top3b, Lurap1l, Coro1c, Cdk1, Ext1, Gm42791, Tspan6, Mfsd11, A4galt, Plekhf1, Spa17, Prpf4, Pex11b, Mrps28, Sub1, Slco1a5, Carmil1, Mkks, Thap1, Yy2,
Osgin1, Rad9a, Gemin7, M6pr, Ier3, Gabpa, Pcolce, Garnl3, Tnfrsf11b, Psmb2, Ly96, Cdkn2d, H2ac8, Plekhg4, Ttc39a, Lsm8, Yju2, Tmcc3, Focad, Rspo2, Ube2l3, Cds2, Il4i1, Grik4, Emc10,
Hspbap1, Ubox5, Dock5, Sesn2, Phb2, Lrrc78, Mnd1, Tgfbr3, Bub1b, Hirip3, Fam169b, Fam111a, Hmgb1, Csnk1g3, Nap1l1, Zdhhc12, Ghr, Edc3, Zcwpw1, Rmp64, Rtl8b, Opa1, Acyp1, Syn1, Thrap3,
Sec61a1, Orm1, Timm23, Uhrf2, H2bc3, Pfn2, Zfp51, Ppp3ca, Card10, Nhlrc2, Ctps1, Kat6b, Ttc7, Krtap1-5, Tecr, Dcaf5, Lrriq3, Csnk1a1, Mtx2, Evi5l, Cnih1, Dot1l, Slc6a19, Rnf25, Tbce,
Cox7a2l, Eny2, Pclaf, Cbr4, Atp6v1g2, Zbtb8a, Supt4a, Cct5, Cachd1, Exd1, Ddx55, Kifc1, Cfap20, Zfp473, Psmc2, Kif4, Dpy19l1, Txnrd3, Slc9a1, Tmco1, Taf3, Sart1, Rbfox3, Amz2, Pcdha9,
Rffl, Slc7a7, Bms1, Ca11, Ambra1, Ccz1, Cul2, Zbtb3, Pierce2, Sema3b, Sqor, Rgmb, Als2, Chrac1, Slc25a39, Tpt1, Atp8b4, Gpaa1, Zfp933, Duoxa1, Mapk9, Mpo, Zfp715, Cyb561, Cacna1s,
Zbtb14, Cxxc1, 2010109A12Rik, Ppp4c, Adprs, Rnh1, Smad1, Lyzl6, Pnpla6, Tfeb, Naf1, Zfp563, Pradc1, Galt, Hnrnpdl, Rad51b, Rptor, Peak1, Gnb4, Cic, Cblc, Ube2f, Gpr39, Nop56, Chmp6,
Rell1, Bnip1, Tada1, Naa25, Tmem100, Gng7, Ctu1, Dnajc11, Usp30, Stag3, Crygn, Rpl23, Slc38a10, Atp8b2, Dnaja2, Eprs1, Vwa3a, Gnptab, Dlx5, Ube4a, Snd1, Rbpj, Nckap5l, S100pbp, Zfr,
Mrpl13, Epha1, Bglap3, Angel1, Hikeshi, Trip10, Fibp, Ankrd52, Fam107b, Cep290, Cd28, Pde8a, Galr2, Pgm2, Urod, Prodh2, Phf21b, Scara5, Tdrkh, Bcar3, Mrc2, 2310022A10Rik, Prkci, Ncam1, Mtg1,
Polr1f, Cdc37, Osbpl8, Baz2b, Troap, Vamp1, Cd83, Atosa, Rab11b, Septin9, Lpin2, Polr2l, Atp9b, Neu1, Nras, Srp72, Rfc3, Arhgap6, Pld1, Dpagt1, Stat6, Cdkn3, Suds3, Mepce, Tmpo,
Srsf5, Nelfb, Glt28d2, Eps15, Dusp12, Wnt5a, Znhit3, Acbd6, Afap1l2, Pdzd11, Chd3, Kdm5d, Chrm5, 4930519P11Rik, Ndufa12, Naprt, Fundc1, Nup54, Wdr37, Wdr5, Ddx31, Ca3, Nadk2, Atf7ip, Rras,
Arhgef2, Commd4, Gnat1, Igfbp6, Dhrs1, Pabpc4, Creld2, Ankrd35, Nup58, Adnp, Lima1, Jmjd8, Ccdc51, Slc25a19, Fbl, Omd, Megf6, Calm3, Dnhd1, Rps9, Mrpl53, Tent5d, Pxylp1, Ddrgk1, Arhgap18,
Ssbp1, Creb3l2, Atm, Tspoap1, Clip1, Dnah17, Sec62, Ddx59, Rasgrp3, Ferry3, Rpl27, Dtymk, Celf2, Wdr83, Sesn3, Tsr2, Gfi1b, Ska2, Ccdc50, Ppp6r3, Lipt1, Nectin2, Grsf1, Mtmr6, Scrib,
Zfp763, Chst12, Haus8, Gstm7, Rbm26, Msx2, Rreb1, Dedd, Pacsin2, D930020B18Rik, Arl6ip4, Cbl, Ndufv1, Dhodh, Mob1a, Ifit3b, Six2, Arhgef5, Lgr6, Zscan20, Hadhb, Zfp747, Cacul1, Prpf40a, Entpd3,
Foxf1, Alg10, Ifit2, Pex7, Snw1, Scn1a, Mink1, Gnas, Pcdhb7, Foxp1, Tada3, Pmpcb, Mkln1, Stab1, Pdlim2, Ulk2, Trmt2a, Dock2, Vwa5a, Med17, Cdk5, Ncor2, Lgi4, Spata13, Zap70,
Traf4, 4933424G06Rik, Srsf9, Tmem41b, Pitrm1, Ing4, Sp3, Dnajb14, Arhgef19, H2-T10, Sf3b3, Fcho2, Sod3, Gm20458, Tceal8, Sh3gl1, Zfp398, Ppp6c, Pten, Uchl5, Crkl, Ccdc71, Mcts1, Aip, Eif1ax,
Zfp444, Afg2a, Ppat, Ighmbp2, Osbpl1a, Mrpl20, Mrps10, Ypel3, Il1rl1, Apmap, Brpf1, Rpl7, A730061H03Rik, Mtarc1, Commd1, Ctnnb1, Cox5b, Tln1, Nudt5, Mrpl21, Arid2, Phf11, Mfsd8, N4bp2, Syn3,
Elapor1, Bicd2, Zfp738, Stk36, Prdm4, Gpr108, Fzd2, Pitpnm1, Ninj2, Bud23, Thbs1, Slc9a4, Dmxl2, Snx18, Cttnbp2nl, Prkar2a, Clpx, Tut7, Dnaaf19, Extl2, Esco1, Klf13, Taco1, Fpgs, Med6,
Prcp, Zfc3h1, Zzz3, Col2a1, Tbc1d1, Atf6, Ndufb11, Sertad2, Tph2, Zfp622, Ets1, Zfp704, Cdkal1, Cnot2, Ttc24, Cspg4, Edrf1, Sar1b, Scn2a, Myo1e, Ercc2, Mtpn, Ptprf, Itsn1, Mospd3,
Trp53inp1, Gm7008, Cdkn1a, Nfkb1, Asxl1, Fbxo42, Dnaaf5, Acap3, Sall3, Trappc3l, Npas2, Entrep1, Dus2, Krt14, Pheta1, Psmd12, Rpap2, Lypla2, Cltc, Lrrfip1, Mcm7, Srp9, Ptpa, Cdk17, Tom1l2,
Slc4a11, Tspo, Napa, Adgrf4, St13, Tmem60, Pgam5, Riiad1, Irak2, Ccl9, Siral2, Coro7, Lmo4, Creb3, Mapk8ip2, Dlg3, Schip1, Irgm2, Trak2, Slc19a2, Spdye4b, Neurl2, Ccnd2, Bid, Abhd13,
Rgs12, Mindy1, Acp6, Robo3, Snrpd3, Ap5m1, Rbm48, Fam98b, Ogdh, Arfgap1, Ncoa2, Zfp462, Cep120, Pole3, Exosc5, Men1, Nckap5, Arhgef28, Npepl1, Xndc1, Sowahc, Iqcg, Rexo1, Brd8, Zranb1,
Fem1a, Sgf29, Myh9, Prickle1, Dhx57, Dclk1, Hace1, Cox20, Abhd12, Snapin, Zfp772, Psmd3, Uncx, Znrf1, Psmg2, Timm22, Tnnt3, Aadacl2, Tmem232, Jak2, Commd2, Mxra8, Pdlim1, Arhgap24, Ormdl3,
Fndc3b, Ift38, Mapt, Nes, Scg2, Trav13-2, Snrnp27, Ecd, Os9, Rgcc, Fnip2, Tchp, Col20a1, Atg16l1, Primpol, Vps16, Sfpq, Prickle4, Ripor3, Sema3c, Crcp, Jmjd4, Gm20715, Trim36, Hipk4,
Gtf2a1, Pole2, Desi1, Zgrf1, Sarnp, Poglut1, Flna, Nde1, Dtx4, Brms1, Aif1l, Slc7a2, Zbtb7c, Trio, R3hdm2, Eps15l1, Ppp1r15a, Wdfy1, Acot7, Blvrb, Stam, Ptpn7, Pcdhb9, Col6a1, Nle1,
Gap43, Zmym5, Ccdc107, Bpifc, Ehbp1, Sdk1, Zfp663, Pitpnc1, Cdk7, Slc25a32, Trappc1, Rrp9, Nop14, Hrob, Plscr1, Faxc, Zfp800, Ankfy1, Marf1, Zeb2, Krr1, Fbxl20, Col11a2, Otub1, Wfs1,
Auh, Ly9, Mllt11, Hsp90aa1, Mthfr, Mrto4, Gngt2, Prm3, Tomm5, Zfp143, Nsun6, Gale, Parp3, Nr2f6, Mcm3ap, Zfp513, Pik3r3, Ndufb6, Deptor, Dnajc22, Eif4a1, Pttg1ip, Nsd2, Arf2, Cip2a,
Brd3, Plek, Tob1, Spata7, Sf3a2, Tmem132c, Fam120a, Hip1, Csgalnact2, Nabp2, Ndufc2, Eef1b2, D16Ertd472e, Shb, Afp, Myc, Ccdc47, Kdm3b, Mafk, Tmem94, Lpar2, Mcidas, Pigc, Ticrr, Josd1,
Cs, Rab13, Tbc1d5, Rps23, Bbip1, Zfp691, Api5, Slc1a3, Spcs3, Plekhb1, Plcb4, Rap2a, Ift57, Bag1, Polr1h, Coil, Gna14, Zdhhc24, Lrrc8d, Acer3, Maip1, Atp5mc2, Phlpp1, Dusp13, Lsm2,
Mcm4, Atp6v1a, Smyd2, Lox, Capzb, Zfp524, Ppih, Dzank1, Stx18, Fam149b, Aup1, Eif4a2, Trappc5, Naa80, Gtf2i, Ndufb8, Git1, Snx3, Rnaseh1, Wdr73, Dnajc13, Polr2m, Atg9a, Extl1, Faap20,
Adra1b, Ttc5, Tbl1xr1, Coro6, Ube2t, Slc24a3, Msh4, Gemin4, Katnip, Ifitm2, Phc2, Ndufs7, Pacrgl, Polr3k, Akt1, Slk, Lcp1, Rab12, Tsc22d4, Gm11168, Ggnbp1, Angpt1, Wbp2, Bysl, Gclm,
Rfc2, Peli1, Dhx58, Tbcd, Nol4l, Hmgcll1, Bloc1s4, Sod2, Sptbn4, Ranbp6, Gatad2b, 4921508M14Rik, Zfp566, Odf2l, Paf1, Aldh9a1, Cdk14, Ntaq1, Fus, Zc3h10, Hmg20a, Cmya5, Sap30bp, Shisa4, Zfp229,
Tubb2a, Sumo2, H2ac20, Pars2, Calm2, Srsf3, Pdia6, Rrp15, Ppp1r9b, Rps3a1, Ston2, Emc1, Ivns1abp, Prrg2, Psma6, Lzic, Kank2, Smarcd3, Uvssa, Dnaja1, Gps2, Iws1, Plekha4, Drc2, Esyt2,
Castor2, Mrpl30, Rdh11, Trappc8, M1ap, Ap1ar, Lasp1, Hint3, Habp4, Nmnat2, Vldlr, Scnm1, Rhot2, Svep1, Top2b, Prx, St3gal2, Eif3g, Trex1, Tank, Mapkapk5, Mrpl55, Stmnd1, Hjurp, Fh1,
Agap3, Id3, Ifrd2, Hpf1, Ppp1r12b, Dock3, Zfp365, Ier2, Pde4a, Zbtb20, Sh3bgrl2, Pcif1, Gm13889, Elp5, Loxl3, Patz1, Htra2, Pnkd, Cemip, Taf15, Col12a1, Cap1, Steap2, S100a3, Kmt2b,
Hdac5, Slc35b2, Dhx38, Zfp326, Fam161a, Map3k12, Abcf1, Trabd, Pphln1, Slc25a14, Hsbp1, Yeats2, Mllt10, Med4, Rnf41, Adam12, Actr3, Copa, Gdf5, Taf1b, Ago1, Kif7, Arid1a, Psme4, H2-Ob,
Ypel5, Prdx2, Nicn1, Gadd45gip1, Chchd7, Miga2, Ppt2, Rmnd1, Glrx5, Slc43a2, Cep350, Cd2ap, Kdm1a, Odad4, Vps45, Uspl1, Sec16b, Fam8a1, Fam185a, Fap, Psmc4, Khsrp, Slc66a2, Efna1, Mesd,
Epg5, Ccnj, Dap, Mrpl43, Lpcat1, Tex261, Ppp1r11, Plekhg2, Rnf43, Atosb, Prkacb, Hnrnpab, Ro60, Kctd5, Ccdc192, Frmd6, Zfp316, Cpsf4, Rbbp7, Smad6, H1f2, Peds1, Zfp12, Usp12, Cox16,
Nol3, Mymk, Tacc3, Maml1, Tle3, Nek7, Trub1, Pik3ip1, Zfp280b, Gosr1, Zfp629, 6430550D23Rik, Nip7, Adarb1, Nup205, Tmed4, Mr1, Wdr48, Shroom3, Arl16, Nvl, Ddo, Clec2d, Atxn2, Ints4,
Il10rb, Smarcal1, Dcph1, Nfix, Idh1, Casp12, Palb2, Dus1l, Tnk2, Tkt, Erap1, Taf6, Dnajb4, 2310057M21Rik, Zfp995, Urb2, Tcte2, Atf2, Arl6ip5, Gosr2, Zfp90, Adgrf5, Tmem119, Gbp5, Ark2n,
Trav17, Npb, Gm10699, Hhat, Ppcs, Bcl9, Ppme1, Aktip, Stt3b, Tmem131, Atn1, Alyref, H2bc9, Usp50, Sass6, Gtf2a2, Fcgrt, Rangap1, Vwf, Coro2b, Akr7a5, Mpnd, Rae1, Fam76a, Cox6c,
Casp2, BC025920, Rmnd5b, Tsc22d3, Gcdh, Mcc, Zfp606, Fancm, Nsl1, Lipn, Cdk4, Aph1a, Chordc1, Rtn4, Ywhah, Trappc14, Cdk5rap2, Cables2, Cmc1, Mrpl46, Thoc3, Gramd1a, Otud1, Skic2, Rhbdl2,
Kif3b, Btbd2, Satb2, Fam13c, Mapk1ip1l, Pak4, Bend3, Ddx10, D630036H23Rik, Gm10717, Ermp1, Tceanc2, Ocrl, Slc9a2, Fgfr3, Kcnd1, Josd2, Cfap298, Nkiras2, Cercam, Mad2l1bp, Dcaf10, Trappc9, Rps19bp1, Mtbp,
Fyco1, Sertad4, Itgb3, Tspan11, Fos, Slc35b1, Supv3l1, Klhdc9, Lrrc15, Hlx, Mndal, Zfp54, Mdc1, Tmcc1, Mlf2, Gm13278, Mrps35, Stxbp3, Col15a1, Xtbd1, Lrrc8c, Rusc2, Gm19684, Pnn, Clasp1,
Mettl17, Dtnb, Dnajc12, Atp6v0c, Rps27, Clasp2, Efhc1, Slc25a4, Dgkz, Ugcg, Tmem40, Fbxo8, Limk2, Rita1, Klhl22, Fam20c, Ank2, Dram2, Nup153, Plk4, Gpr141, Hdac7, Cfdp1, Rtl9, Lsr,
Ccnd3, Parg, Large1, Cep104, Trmt10b, Dnajb6, Sp7, Fxr2, Rad54l2, Pafah2, Dnmt3a, Larp7, Mrps15, Igsf9, Plekhg5, Mcl1, Trabd2b, Nr6a1, Pisd, Cmtr1, Tbx18, Rlf, Azin1, Chd2, Nmbr,
Fam161b, Slmap, Kif22, Pdgfrb, Snn, Stk10, Elf2, Foxk1, Dnpep, Spc25, Apbb1, Tars2, Mrps34, Pip5k1b, Ccdc124, Tma16, Nat2, Tmem204, Ppip5k2, Nr1i2, Fbxo30, Rbbp5, Maff, Efemp2, Hsd17b13,
Ppp3r2, Hspb7, Zfp646, Tmem258, Tmem242, Mapkbp1, Eapp, Cox19, Aldh16a1, Sugct, Rnf19a, Triobp, Slc39a9, Tsen15, Tnpo2, Pepf, Gm11146, Rbfa, Xrcc6, Bglap2, Usp6nl, Gmpr2, Rab40c, Lrrc27, Zfp69,
Shcbp1, Parl, Arhgap4, Kifc5b, N4bp2l1, Mccc2, Cbr2, H2az1, Rabggtb, Rpl41, Hepacam2, Plac1, Pgap2, Arsk, Plag1, Sgtb, Pold2, Zc3h6, Tnfaip8l2, Hk3, Msh5, Csmd3, Kdm5b, Sdc4, Itga6,
Cdc25a, Lcorl, Dpysl5, Thtpa, Gpr107, Dffb, Ankrd10, Pias2, Kif2a, Alkbh6, Mrps27, Gen1, Ptp4a2, Sucla2, Fiz1, Apba3, Pcnx2, Ist1, Ccdc86, Spsb1, Gm527, Cab39, Ehd1, Phospho2, Hsf2bp,
Kansl1, Cpt1c, AA474408, Rheb, Pgp, Lmtk2, Srgap1, Pdgfra, Dctn6, Il20rb, Sestd1, Rmnd5a, Tmem39a, Errfi1, Adgrd1, Mcu, Klf3, Ppp2r5a, Prdm11, Sell, Dnajc14, Ubr4, Tmem131l, Prr33, Gpd2,
Senp3, A930033H14Rik, Snx15, Camkmt, Fam120b, Pdss2, Elf3, Cdk5r1, Cyp51, Top1mt, Nr2f1, Ddias, Trim30a, Dgkq, Flywch1, Clk4, Ccl7, Ankrd2, Zc4h2, Pdap1, Tent5b, Myl4, Mrpl48, Rufy3, Rere,
Kctd3, Tbc1d10c, Sptan1, Ints8, Snrpa, Tyw2, Hddc3, Phlda1, Asic3, Zfp384, Fbxo25, Rab3ip, Eci2, Nr4a2, Pafah1b1, Kcna7, Crip1, Ccdc162, Cmtm4, Camsap1, Mtmr14, Asah1, Ttc19, Rad9b, Lgmn,
Hscb, Prkaca, Elob, Raf1, Enpp2, Snrpb, Gadd45a, Arhgap17, Gtf3c5, Sh2d3c, Psmd9, Sppl2c, Wsb2, Wdfy2, Fgd5, Cacybp, Trpm7, Nipsnap2, Exosc2, Polq, Mx2, Pih1d1, Mob4, App, Vpreb1a,
H2ac7, Uqcrq, Sphk2, Litaf, Tgoln1, Vgll4, Mbd3, Dbn1, Eif4g2, Lgals9, Emilin2, Zmynd8, Vps50, Asxl2, Zfp106, Gm10778, Rcn1, Zfp41, Degs1, Riok3, Tacc1, Gle1, H2ax, Tmbim1, Marchf6,
Polk, Amotl2, Zfp91, Xpnpep3, Pex1, Fkbp9, Psen2, Atad5, H2az2, Fmr1, Lcmt2, Harbi1, Mvb12a, Cep55, Insl6, Fbxo36, Yif1b, Plekha2, Nfat5, Ifi204, Cdc42ep1, Wwp1, Whamm, Sbf2, Nphp1,
Yme1l1, Itga2b, Insr, Nudt17, Kmt2e, Fcor, Gm29427, Wdr24, Tspan9, Rpl11, Gabbr1, Ak9, Lrrc17, Gask1b, Wbp1, Mterf2, Scnn1g, Calm1, Sema4d, Arid1b, Mlip, Rnaseh2a, Selenon, Gys1, Hmgn2,
Aldh3a1, C1qtnf5, Bet1, Saal1, Tmem184c, Socs2, Ap3d1, Smtn, Hook2, Sec14l1, Rpl4, Ninj1, Reep3, Cdhr1, Gba1, Wdr44, Gmfb, Retreg2, Sorl1, Mcm6, Fam32a, Rbak, Btbd8, Atf5, Cars1,
Cdca5, Ankrd54, Pcbp1, Mtm1, Bbc3, Fryl, Trpv4, Nobox, Acbd5, Ifngr2, Rtn4rl1, Wtap, Tef, Cox5b-ps, Rfx2, Fkbp14, Orm2, Chd1, Bag6, Ablim1, Atp5me, 4933430I17Rik, Esyt3, Gfm1, Acad12,
Gfap, Hddc2, Adh4, Ubtd2, Pyroxd2, Klhl28, Serpinb1a, Kifap3, Gne, Tssc4, Spon2, Dlx1, Gm42957, Krabd5, Wdr45, Unc13d, Dnmt3b, Slc25a38, Yars1, Gm6658, Uqcc2, Hycc2, Vps13d, Eef1akmt4, Plpp3,
Afdn, Sik2, Snrpg, Pagr1b, Sorcs2, Katnb1, Mro, Pop4, Rars1, Tmem268, Mrps22, Eral1, Eif3h, Slc25a17, Cimap1c, Eef1akmt2, Rexo2, Pcyox1l, Dnajc9, Dkk3, Aopep, Cstdc2, Tmem108, Ccng1, Fam133b,
Pnrc1, Oxr1, Tbkbp1, Ankle2, Ifrd1, Usp45, Poldip3, Alkbh3, Ccdc73, Bnip3l, Inpp5e, Gbp8, Cfap210, Elmo1, Rrp1b, Zfand6, Lpar6, Zcchc4, Snrpa1, Mrpl24, Stam2, Nudt1, Otub2, Dnai1, Methig1,
Thsd4, Slc13a4, Micos13, Recql5, Naa20, Supt6, Bcl7a, Meig1, Entpd6, Usp27x, Rad23b, BC024978, Tmem87b, Enpep, Nxt2, Col6a5, Mad1l1, Ssna1, Pknox2, Haus6, Cntrl, Myof, Nubp2, Prkag3, Ptbp2,
Macf1, Lrrc14b, Antxr2, Bcl6, Vdac2, Tada2b, Map3k1, Adam17, Zfp119a, Zfp207, Psmg3, Ptpn21, Arfip2, Arid3a, Lrp6, Txnl4b, Sp8, Btbd10, Chid1, Exosc1, Ccni, Pxn, Bcas3, Awat2, Arl8b,
Tspan14, Pank4, Cmpk2, Nmt1, Nfyb, Rsl24d1, Klhl21, Tbx15, Aipl1, Cycs, Ank3, Msh3, Tgfb1i1, Klhdc8b, Rsl1d1, Tas2r41, Tpi1, Ankmy1, Eef1a1, Frs3, Homer2, Tmem248, Got2, Pcnp, Epha2,
Armh1, Crem, Trav10d, Trp53, Zwilch, Wdr13, Tox4, Arl1, Fbln2, Hoxa7, Nup133, Gpc4, Palld, Stau1, Ackr4, Gtse1, Neu3, Med27, Ufm1, Smarcc2, Sp110, Hgs, Kif20a, Gaa, Atp6v1c1,
Tagln2, Fis1, D5Ertd579e, Snx27, Dcaf11, Zmynd10, Epb41l4a, Cfap45, Wiz, Zbtb45, C1qtnf1, Mars1, Pip5kl1, Ap2b1, Zfp282, Cnpy4, Foxc1, Nosip, Pdcd7, Gcfc2, Gtf2f2, Rai1, Whrn, Gtf2e2, Camk2b,
Abitram, Rxrb, Cep128, Myl6b, Irs3, Rnf166, Lsm11, Kif6, Rab23, Rnf122, Ppp1cc, Golph3l, Rpl32, Supt3, Fn1, Ncstn, Tcf4, Mmgt1, Eri3, Foxp4, Xylb, Lbh, Mocs1, Haus5, Smad3,
Zfp362, Plpp7, Tox, Gchfr, Dspp, Snrnp35, Ube2j1, Med31, Atp2c1, Bub3, Gm37240, Gspt1, Zbtb41, Fbxo43, Tab1, Zfp599, Emx2, Eed, 4930519G04Rik, Pik3cb, Tmem270, Npdc1, Map4, Apbb3, Epb41l5,
Pcdhga3, Hes3, Tm9sf4, Wdr43, Lta4h, Ino80e, Foxm1, Dhx9, Col5a3, Gsdme, Zcchc14, Oxsm, Myo1b, Nfatc3, Trim24, Dnajc4, Flt3l, Adamts17, Fam124b, Kansl3, Scp2, Sult2b1, Shmt1, Sys1, Cbr3,
Twnk, Nfic, Npat, Frat1, Fbxo40, Adgrv1, Rtel1, Tysnd1, Poc5, Gm21985, Tfrc, Cep63, Cpeb1, Rab11a, Rps27a, Rela, Fbxw8, Col7a1, Polr1has, Llph, Fen1, Map9, Macrod1, Lfng, Xxylt1,
Ngef, Daam2, Polr3b, Pemt, Gm26965, Klhl6, Nom1, Man2b2, Amigo3, Pds5a, Atf4, Srcin1, Rab29, Tmem33, Ormdl2, Suclg1, Fmc1, Lrr1, Cenpl, Wars1, Nceh1, Zfp703, Wrnip1, Zmynd12, Stpg1,
Kidins220, Chfr, Qrfp, Foxn2, Phtf2, Phf14, Ibsp, Ing2, Tgm2, Ctu2, Dctn5, Piezo1, Pip5k1a, Fgf9, Zbtb18, H4c1, Sec13, Snx21, Casd1, Vps35l, Cited1, Tubgcp6, Ddhd2, Thg1l, Cd244a,
Add3, Mex3a, Rnf26, Cbfb, Magohb, Tbc1d12, Abhd18, Selenow, Vsir, Stat3, Ubr1, Tpra1, Slc4a2, Zfp592, 9330159F19Rik, F2rl1, Adgra2, Morf4l1, Tm7sf3, Actr6, Rps20, Prkab2, H2ac18, Atp6v1h, Serbp1,
Asb13, Enkd1, Nhs, Arpc5, Rcor2, Glud1, Anapc15, Fitm2, Rab3a, Tmem161a, Spata20, Nusap1, Rapgef3, Sav1, Rack1, Tor3a, Gm14322, Rgl2, Abr, Ift56, Ifi35, Map1lc3b, Emc7, Vps18, Cog8,
Cenpw, Rab40b, Eif6, Csf1, Otos, Pimreg, Grep1, Spop, Nxn, Nrbp1, Taf1a, Garin5a, Mkx, Atp5f1e, Mrps7, Slc4a8, Rpl35, Pggt1b, Arhgap1, Dnajb9, Zfp661, Ccdc39, Cnbp, Pcdh1, Myo1a,
Lcmt1, Rnf11, Ggt7, Vta1, Fbxw10, Erbb3, Cry2, BB014433, Fastkd5, Fam171b, Msantd1, Dlc1, Ndrg1, Ubxn6, Ift74, Fkbp1a, Ap1m1, Xrcc5, Slc49a4, Fam227b, Knl1, Ipo9, Epo, Egr2, Mettl25
